Organism: Rattus norvegicus
Source: Gene Ontology annotations
Aspect: biological process
Evidence codes: IEA electronic annotation; ISO sequence orthology

Genes annotated directly (1):
- Pals1 (protein associated with LIN7 1, MAGUK p55 family member): involved in, IEA; ISO

GO term: protein localization to myelin sheath abaxonal region
Any process in which a protein is transported to, and/or maintained in, the abaxonal region of the myelin sheath. The abaxonal region is the region of the myelin sheath furthest from the axon.
Identifier: GO:0035750
Synonyms: protein localisation to myelin sheath abaxonal region
Parent terms: is a intracellular protein localization
